# Human rhinovirus A13 3D

Organism: Homo sapiens
Source: Enrichr library Virus-Host PPI P-HIPSTer 2020
Set type: human proteins that interact, or are predicted to interact, with a virus or viral protein
Resource: http://phipster.org/

Genes (9):
- APP (amyloid beta precursor protein)
- CDK2 (cyclin dependent kinase 2)
- CUL1 (cullin 1)
- CUL3 (cullin 3)
- GRB2 (growth factor receptor bound protein 2)
- NPM1 (nucleophosmin 1)
- STAT3 (signal transducer and activator of transcription 3)
- TP53 (tumor protein p53)
- YWHAZ (tyrosine 3-monooxygenase/tryptophan 5-monooxygenase activation protein zeta)
